UFD1-NPL4 complex
Rattus norvegicus, Gene Ontology annotations

A dimeric protein complex that contains the co-factors for the ATPase VCP/p97 (Cdc48p in budding yeast). In mammals, this complex consists of UFD1L (UFD1) and NPLOC4 (NPL4). In budding yeast, the complex is a dimer of Ufd1p and Npl4p.

Identifier: GO:0036501
Synonyms: Npl4p-Ufd1p complex; Ufd1-Npl4 binary complex; Ufd1-Npl4 cofactor complex; Ufd1/Npl4 complex; UFD1L-NPLOC4 complex
Parent terms: is a protein-containing complex; part of cytoplasm
Aspect: cellular component
Evidence codes: IDA direct assay; IEA electronic annotation; ISO sequence orthology

Genes annotated directly (2):
- Nploc4 (NPL4 homolog, ubiquitin recognition factor): part of, IDA PMID:10811609; IEA; ISO
- Ufd1 (ubiquitin recognition factor in ER associated degradation 1): part of, IDA PMID:10811609; IEA; ISO
